Organism: Homo sapiens
Source: miEAA, miRTarBase mature

microRNAs (30):
hsa-miR-3156-3p, hsa-miR-6734-3p, hsa-miR-7856-5p, hsa-miR-4766-5p, hsa-miR-6891-3p, hsa-miR-3658, hsa-miR-548g-5p, hsa-miR-548aj-5p, hsa-miR-1260b, hsa-miR-1260a, hsa-miR-527, hsa-miR-602, hsa-miR-4297, hsa-miR-1468-3p, hsa-miR-496, hsa-miR-518a-5p, hsa-miR-585-5p, hsa-miR-548x-5p, hsa-miR-507, hsa-miR-6072, hsa-miR-452-3p, hsa-miR-188-3p, hsa-miR-129-5p, hsa-miR-1224-3p, hsa-miR-450b-5p,
hsa-miR-3680-3p, hsa-miR-5581-5p, hsa-miR-548f-5p, hsa-miR-548aw, hsa-miR-557

microRNA set: AUTS8
